PMC5495776-41523 2017 28 MOESM1 ESM.docx-0-RAF1 RAF1
Homo sapiens, Enrichr library Rummagene kinases

Study: PMC5495776
Set type: gene sets mined from supplementary tables of open-access papers
Resource: https://rummagene.com/

Genes (10):
- RET (ret proto-oncogene)
- RHEB (Ras homolog, mTORC1 binding)
- RHOA (ras homolog family member A)
- SF3B1 (splicing factor 3b subunit 1)
- SMO (smoothened, frizzled class receptor)
- SPOP (speckle type BTB/POZ protein)
- SRC (SRC proto-oncogene, non-receptor tyrosine kinase)
- STAT3 (signal transducer and activator of transcription 3)
- U2AF1 (U2 small nuclear RNA auxiliary factor 1)
- XPO1 (exportin 1)
